# metachromatic leukodystrophy due to saposin B deficiency

Organism: Homo sapiens
Source: GenCC gene-disease validity submissions

Genes (1):
- PSAP (prosaposin): moderate (autosomal recessive, Ambry Genetics); definitive (autosomal recessive, ClinGen) PMID:1977956 PMID:2019586; strong (autosomal recessive, Genomics England PanelApp); strong (autosomal recessive, Labcorp Genetics (formerly Invitae)) PMID:2302219 PMID:2320574; 1 more

Identifier: MONDO:0009590
